abnormal uterine environment
Mus musculus (genes given as human orthologs), Harmonizome dataset MPO Gene-Phenotype Associations

anomaly or inability of the uterus to support embryonic development (Mammalian Phenotype Ontology, MP_0004014)

Link: http://www.informatics.jax.org/searches/Phat.cgi?id=MP:0004014
Set type: phenotype
Association: gene-phenotype associations from phenotyping studies of knockout mice
Measurement: association by various assays depending on phenotype

Genes (29):
TLR3 FKBP4 CENPB NCOA1 PRLR ADM FGFR2 FGA DLGAP5 TSHR CALCRL PTGS1 IL11RA TYROBP IL6ST IL15 ARHGDIA PARL FUT2 PTGS2 ITGB3 HOXA11 WNT6 HMX3 SRC
CBS PGR LIF FSHR
